Rho GTPase binding (GO:0017048)
Caenorhabditis elegans, WormEnrichr library GO Molecular Function GeneRIF

Set type: genes linked to the term through PubMed papers that mention both

Genes (58):
- rga-2 (Rho GTPase-activating protein 20)
- wsp-1 (CRIB domain-containing protein)
- erm-1 (Moesin/ezrin/radixin homolog 1)
- sid-3 (Tyrosine-protein kinase sid-3)
- chin-1 (Chimerin 2)
- rpm-1 (E3 ubiquitin-protein ligase rpm-1)
- pat-2 (Integrin alpha pat-2)
- vab-1 (Ephrin receptor 1)
- kin-18 (Serine/threonine-protein kinase SULU)
- egl-30 (Guanine nucleotide-binding protein subunit alpha)
- unc-40 (Netrin receptor unc-40)
- rhgf-2 (DH domain-containing protein)
- ani-1 (Anillin-like protein 1)
- dapk-1 (Death-associated protein kinase dapk-1;non-specific serine/threonine protein kinase)
- nca-2 (Ion transport domain-containing protein)
- ksr-1 (Kinase suppressor of Ras A)
- act-1 (Actin-1)
- let-502 (Rho-associated protein kinase let-502)
- cgef-1 (DH domain-containing protein)
- smp-1 (Sema domain-containing protein;Semaphorin-1A)
- ced-5 (Dedicator of cytokinesis protein 1)
- egl-8 (1-phosphatidylinositol 4,5-bisphosphate phosphodiesterase;1-phosphatidylinositol 4,5-bisphosphate phosphodiesterase beta egl-8;Phosphoinositide phospholipase C)
- pac-1 (GTPase-activating protein pac-1;PH domain-containing protein;Rho-GAP domain-containing protein)
- vav-1 (Protein vav;Protein vav-1)
- unc-103 (Cyclic nucleotide-binding domain-containing protein;Potassium voltage-gated channel unc-103)
- ced-10 (Ras-related protein ced-10)
- srgp-1 (Rho-GAP domain-containing protein)
- par-3 (PDZ domain-containing protein;Partitioning defective protein 3)
- gpa-12 (Guanine nucleotide-binding protein alpha-12 subunit)
- rga-6 (Rho-GAP domain-containing protein)
- tbc-2 (PH domain-containing protein)
- rac-2 (Ras-related protein rac-2)
- crp-1 (Cdc-42 Related Protein)
- zen-4 (Kinesin-like protein)
- spv-1 (F-BAR domain-containing protein;Spermathecal Physiology Variant)
- grk-2 (G protein-coupled receptor kinase 2)
- lin-45 (Raf homolog serine/threonine-protein kinase)
- par-5 (14-3-3 domain-containing protein;14-3-3-like protein 1)
- cdc-48.1 (Transitional endoplasmic reticulum ATPase homolog 1)
- rab-11.1 (Ras-related protein rab-11.1)
- unc-73 (CRAL-TRIO domain-containing protein;DH domain-containing protein;Rho guanine nucleotide exchange factor 26;Triple functional domain protein)
- rhgf-1 (Guanine nucleotide exchange factor)
- cyk-4 (Rac GTPase-activating protein 1)
- mig-2 (Ras-related C3 botulinum toxin substrate 1;Signal recognition particle protein)
- unc-89 (Muscle M-line assembly protein unc-89)
- rho-1 (Ras-like GTP-binding protein rhoA)
- cdc-42 (Cell division control protein 42 homolog)
- rin-1 (Protein kinase domain-containing protein;Protein sprint;Rab-GAP TBC domain-containing protein;SH2 domain-containing protein;TLDc domain-containing protein;VPS9 domain-containing protein)
- crml-1 (CARMIL pleckstrin homology domain-containing protein)
- sphk-1 (Sphingosine kinase 1)
- mpz-1 (PDZ domain-containing protein)
- ina-1 (Integrin alpha ina-1)
- par-6 (Partitioning defective protein 6)
- plx-1 (Sema domain-containing protein)
- rab-5 (small monomeric GTPase)
- ced-12 (Cell death abnormality protein 12)
- dop-3 (Dopamine receptor 3)
- gdi-1 (Rab GDP dissociation inhibitor)
